Organism: Xenopus tropicalis
Source: Gene Ontology annotations
Aspect: biological process
Evidence codes: IBA biological aspect of ancestor

Genes annotated directly (1):
- psmc3ip (PSMC3 interacting protein): involved in, IBA

GO term: meiotic strand invasion involved in reciprocal meiotic recombination
The cell cycle process in which double strand breaks are formed and repaired through a double Holliday junction intermediate resulting in meiotic recombination. Meiotic recombination is the cell cycle process in which double strand breaks are formed and repaired through a double Holliday junction intermediate.
Identifier: GO:0010774
Parent terms: is a meiotic strand invasion; part of reciprocal meiotic recombination
